Set: pank2
Organism: Homo sapiens
Source: Harmonizome dataset GeneRIF Biological Term Annotations
Set type: biological term
Association: gene-biological term associations from literature-supported statements describing functions of genes
Measurement: association by literature curation
pantothenate kinase 2. This gene encodes a protein belonging to the pantothenate kinase family and is the only member of that family to be expressed in mitochondria. Pantothenate kinase is a key regulatory enzyme in the biosynthesis of coenzyme A (CoA) in bacteria and mammalian cells. It catalyzes the first committed step in the universal biosynthetic pathway leading to CoA and is itself subject to regulation through feedback inhibition by acyl CoA species. Mutations in this gene are associated with HARP syndrome and pantothenate kinase-associated neurodegeneration (PKAN), formerly Hallervorden-Spatz syndrome. Alternative splicing, involving the use of alternate first exons, results in multiple transcripts encoding different isoforms. [provided by RefSeq, Jul 2008] (NCBI Entrez Gene Database, 80025)

Genes (5):
- PLA2G6 (phospholipase A2 group VI)
- PANK2 (pantothenate kinase 2)
- PANK3 (pantothenate kinase 3)
- PANK1 (pantothenate kinase 1)
- C19orf12 (chromosome 19 open reading frame 12)
